# Ependymal cell, Spinal cord

Organism: Homo sapiens
Source: CellMarker 2.0
Tissue: Spinal cord
Condition: normal

Marker genes (2):
- DANNF1: experiment (PMID 34605607)
- GFAP157: experiment (PMID 34605607)

Cell Ontology: CL:0000065
Papers: Single-cell analysis reveals dynamic changes of neural cells in developing human spinal cord. EMBO reports 2021 (PMID 34605607)
